Set: pigment cell differentiation
Species: Danio rerio
Database: FishEnrichr library Phenotype GeneRIF
Set type: genes linked to the term through PubMed papers that mention both

Genes (9):
wwtr1, prps1a, tfap2a, npas4l, mitfa, chd7, yap1, sox10, lama1
